# MEGF8

Organism: Homo sapiens
Source: miEAA, miRTarBase mature

microRNAs (5):
- hsa-miR-16-5p
- hsa-miR-193b-3p
- hsa-miR-26b-5p
- hsa-miR-484
- hsa-miR-615-3p
